FASTKD2 HepG2
Homo sapiens, ENCODE eCLIP, as collected in the RBP Gene Set Collection v1.0

Content: genes whose RNA carries reproducible eCLIP peaks of the protein in the named cell line

Bound RNAs (415):
FLNB GCN1 ALOXE3P1 ROCK2 SERGEF SACK1H ISYNA1 CDK3 MST1 NOP9 VPS13A TBKBP1 BLTP1 ASPSCR1 PATJ SMG1 HERC4 ZNF609 LRBA TRIO IGF2R DOCK5 ACACA SH3YL1 UVSSA
ANPEP CPA6 CLTC ELF2 DDX5 RNU6-9 STAT6 LARS1 DAZAP1 ACVR2B CAPRIN2 SH3PXD2A FOXRED1 ZFPM1 SLC75A1 CDK5RAP3 TARBP1 OGA DCAF8 AGRN WDR20 MIR210HG LINC00115 NEAT1 RPH3AL
DLGAP4-AS1 SSTR5-AS1 HIVEP2 ACAP3 SNRNP70 CARHSP1 DCUN1D4 DYNC1LI2 ZNF787 KIAA0825 FNBP4 SERINC2 HEXD AHNAK RIF1 NOL4L HECTD4 BCAR1 TRIP10 SUGP2 MED16 DIDO1 PPP6R2 GREB1 HERC2
PPAN-P2RY11 KCTD9 GPS1 LZTS2 JARID2 FOXN2 MYH9 CHRD IQGAP2 AMDHD2 IGF2 SRRM2 SYNCRIP TMEM18 PTPRN2 SRSF11 TTYH3 PNN BIRC6 SNORD3B-1 KMT2C SLC66A2 BBC3 PLCXD1 PNPLA2
CRIM1 NCOA2 PDPK1 GAK IER2 SND1 UBR4 USP32 DYNC1H1 KDM6B PRRC2C AFDN-DT ASXL1 B4GALNT4 FMNL2 SS18L1 TBXAS1 PAH C5 VAV2 CHD4 SLC16A3 TRIM8 TIAL1 DSP
MON2 AFDN OAZ1 HNRNPA0 PLXNB2 DST SOX9 NARS1 SPTAN1 EIPR1 RANBP1 HNRNPA2B1 NPAS2 USP34 SUPT7L PLCG1 SHLD2 TMEM74B FASTK SNHG14 TULP4 CTIF DIP2A KANK1 EIF4A1
OGT SSB KDM5D SEPTIN9 TRPC4AP RBM14-RBM4 GSE1 HIPK2 PREB ZNF331 PPARG ITGB1 HECTD1 ASGR1 HNF4A HLF CTNNB1 U2AF2 NSD2 MAT2A ARFRP1 AGAP1 SKIC3 GPX4 MGAT5
DEAF1 PRP4K ZBTB7A SORBS3 EEF1D HSP90B1 HNRNPU NRBP1 UTRN CSNK1D PSME4 RNF213 SQSTM1 ULK1 FOXO3 TMEM181 AFG2A FST KLF10 ARID3A CLSTN1 WDR82 DHX8 HNRNPA3 UBA1
KIF1B MYO18A VARS2 PLXNB1 ADSS1 BRD4 POLR2H PTK2 MINK1 SALL4 BTAF1 MNMIP1 SPHK1 LAMB1 CEP250 SEMA4C MIR1915HG DVL1 PTP4A1 ATXN2 MYADM P2RY11 CPSF1 BOK PKP4
UBALD1 MIR17HG TAB2 GOLGA3 RPL17 FBXL19 MTND6P3 PGRMC2 RASA1 NAP1L4 PRPF6 NAB1 SMARCA1 HUWE1 BCL2L2-PABPN1 COL27A1 RBMS1 ITIH2 IRF2BP2 LARP4B VPS13B SYNJ2 DHFR RING1 TRIB3
ANKRD18A ANKMY1 LIN54 UROC1 NFE2L2 ERF ZNF580 OPA1 NINL GATD1 PCYT2 EIF1 PHF10 MLLT10 ZNF581 ENGASE CCDC88A ENTPD2 UICLM FUS CDKN1A MDN1 XPO1 AJM1 RNF19A
CCNL1 NEU4 ADARB1 ARHGAP5 SF3B1 PITPNA EHBP1 UBE2K LINC00106 ISY1-RAB43 FAM99B NIT1 CIC AKAP6 MDM2 D2HGDH ABCC2 SLC12A7 RNF220 ZNF516 TNRC18 ATRN HOXA3 RXRA APP
PKNOX1 CASD1 PTP4A3 FAM169A PACSIN2 SKI AKT1 STK25 ARHGEF40 OPTN MAFK OPLAH NUCLEOLIN NME4 SAMD4A DENND4A BMP4 CCT6A3P FOXN3 ZNF710 SPTBN1 DUSP9 TNS3 PLEC OXSR1
AHSA2P ATN1 PUM2 GNAS LUC7L3 ABCF1 NAP1L1 CTDSP1 ANKRD11 TAF4 KLC1 SLC2A4RG NPDC1 SHANK2 DRD4 ZMIZ1 PTPN12 CHD7 UBC RPS6KA3 CHST15 SARDH TEN1-CDK3 TSNARE1 FTCD
SHANK3 F7 ANP32A FILIP1L MSL1 GPR35 BICRAL TMEM37 MRPS5 ANKRD17 LENG8 GNB1 SFPQ PCBD2 MIA2 TCEA2 PHPT1 YWHAE SRSF4 CTBP1 CALM2 CAPN15 GRAMD1A KTN1 RBM14
ITPR2 NOL4L-DT TSPAN4 FRAS1 LARP1 HNRNPM FGFR3 PFKL ACTN1 NCKAP1 RAB43 AP2A2 SENP3-EIF4A1 KDM3B RNASET2 QSER1 MALRD1 RPL17-C18orf32 TMC6 MACF1 KIAA0232 PCBP2 FNDC3B ZKSCAN2-DT SLC7A5
CNNM3 USP12 HNRNPDL ATXN1 PABPN1 UBR5 ABCG5 CCDC106 BDH1 ATM AGXT MTND6P4 RORA INS-IGF2 CDC42EP1
